Organism: Caenorhabditis elegans
Source: Gene Ontology annotations (part 2 of 2)
Aspect: cellular component
Further genes annotated only to more specific terms: 1584
Evidence codes: EXP inferred from experiment; IBA biological aspect of ancestor; IC inferred by curator; IDA direct assay; IEA electronic annotation; IMP mutant phenotype; ISM sequence model; ISS sequence or structural similarity; NAS non-traceable author statement; TAS traceable author statement

Genes annotated directly: located in, IEA, continued:
ptr-23, ptr-3, ptr-4, ptr-5, ptr-6, ptr-8, ptrg-1, pvf-1, pxd-1, R02D5.6, R02F2.8, R03G8.6, R04F11.2, R05D11.9, R05D7.3, R05F9.7, R06A10.1, R07B7.10, R07B7.6, R07C3.3, R07D5.2, R07E3.4, R07G3.8, R08F11.1, R09E10.5,
R10D12.1, R10D12.6, R10D12.7, R10E4.9, R11E3.2, R11F4.2, R11G10.3, R12C12.6, R13A5.15, R13H4.7, R13H7.2, R144.6, R151.1, rab-30, rab-6.1, ral-1, rap-1, rap-2, rap-3, ras-1, ras-2, rbf-1, rer-1, rfth-1, rheb-1,
rhgf-1, rhr-1, rhr-2, rib-2, ribo-1, rig-4, ril-2, rme-2, rme-6, rnf-145, rnf-5, rog-1, rol-3, rom-1, rom-2, rom-3, rom-4, rom-5, romo-1, samt-1, sax-3, scd-2, scm-1, sdhd-1, seb-3,
sec-11, sec-61.A, sec-61.G, sel-12, ser-3, ser-5, ser-6, sft-1, sft-4, sftd-3, sfxn-1.1, sfxn-1.2, sfxn-1.3, sfxn-1.4, sfxn-1.5, sfxn-2, sfxn-5, sgca-1, sgcb-1, sgn-1, shw-1, shw-3, skat-1, slc-25A18.1, slc-25A18.2,
slc-25A21, slc-25A26, slc-25A29, slc-25A32, slc-25A42, slc-25A46, slc-25A51, slc-28.1, slc-28.2, slc-30A5, slc-30A9, slc-36.1, slc-36.2, slc-36.3, slc-36.4, slc-36.5, slc-5A12, slc-9B.1, slc-9B.2, slcf-1, slfl-4, slmp-1, slo-1, slo-2, sma-6,
smf-1, smf-2, smf-3, smp-1, smvt-1, snap-1, snb-1, snb-2, snb-5, snb-6, snb-7, snf-1, snf-10, snf-11, snf-12, snf-2, snf-3, snf-5, snf-6, snf-7, snf-9, sng-1, snt-1, snt-2, snt-3,
snt-5, snt-6, snx-1, spas-1, spcs-1, spcs-2, spcs-3, spe-10, spe-21, spe-4, spe-40, spe-41, spe-42, spe-49, spe-9, spg-7, sph-1, sphr-1, sprr-1, sprr-2, sprr-3, sqr-1, sqv-2, sqv-6, sra-1,
sra-10, sra-12, sra-14, sra-17, sra-18, sra-2, sra-20, sra-21, sra-22, sra-23, sra-24, sra-25, sra-26, sra-27, sra-28, sra-29, sra-3, sra-30, sra-31, sra-32, sra-33, sra-34, sra-35, sra-36, sra-37,
sra-38, sra-39, sra-4, sra-6, sra-7, sra-8, sra-9, srab-1, srab-10, srab-11, srab-12, srab-13, srab-14, srab-16, srab-17, srab-18, srab-2, srab-20, srab-21, srab-22, srab-23, srab-24, srab-25, srab-26, srab-3,
srab-4, srab-6, srab-7, srab-8, srab-9, srb-1, srb-11, srb-12, srb-13, srb-15, srb-16, srb-17, srb-18, srb-19, srb-3, srb-5, srb-6, srbc-48, srbc-49, srbc-57, srbc-68, srd-1, srd-10, srd-11, srd-12,
srd-13, srd-15, srd-16, srd-17, srd-18, srd-19, srd-2, srd-20, srd-21, srd-23, srd-25, srd-26, srd-27, srd-28, srd-29, srd-3, srd-30, srd-31, srd-32, srd-33, srd-34, srd-35, srd-36, srd-38, srd-39,
srd-4, srd-40, srd-41, srd-42, srd-43, srd-44, srd-45, srd-46, srd-47, srd-48, srd-49, srd-5, srd-50, srd-51, srd-53, srd-54, srd-55, srd-56, srd-58, srd-59, srd-60, srd-61, srd-63, srd-64, srd-65,
srd-66, srd-67, srd-68, srd-69, srd-7, srd-70, srd-71, srd-72, srd-73, srd-74, srd-75, srd-8, srd-9, srdf-2.1, srdf-2.2, sre-1, sre-10, sre-11, sre-12, sre-13, sre-14, sre-15, sre-16, sre-18, sre-19,
sre-2, sre-20, sre-21, sre-22, sre-23, sre-24, sre-26, sre-27, sre-28, sre-29, sre-3, sre-30, sre-31, sre-32, sre-33, sre-34, sre-35, sre-36, sre-37, sre-38, sre-39, sre-4, sre-40, sre-41, sre-42,
sre-43, sre-44, sre-45, sre-46, sre-47, sre-48, sre-49, sre-5, sre-50, sre-51, sre-52, sre-53, sre-54, sre-55, sre-56, sre-6, sre-7, sre-8, sre-9, srf-2, srf-3, srg-1, srg-10, srg-11, srg-13,
srg-14, srg-15, srg-16, srg-17, srg-2, srg-20, srg-21, srg-22, srg-23, srg-24, srg-25, srg-26, srg-27, srg-28, srg-29, srg-3, srg-30, srg-31, srg-32, srg-33, srg-34, srg-36, srg-37, srg-38, srg-39,
srg-4, srg-40, srg-41, srg-42, srg-44, srg-45, srg-46, srg-47, srg-48, srg-5, srg-50, srg-51, srg-53, srg-54, srg-55, srg-56, srg-57, srg-58, srg-59, srg-6, srg-60, srg-61, srg-62, srg-64, srg-65,
srg-66, srg-67, srg-68, srg-69, srg-7, srg-8, srg-9, srh-72, srj-38, sro-1, srsx-1, srsx-10, srsx-11, srsx-12, srsx-13, srsx-14, srsx-15, srsx-16, srsx-17, srsx-18, srsx-19, srsx-2, srsx-21, srsx-22, srsx-24,
srsx-25, srsx-26, srsx-27, srsx-28, srsx-29, srsx-30, srsx-31, srsx-32, srsx-33, srsx-34, srsx-35, srsx-36, srsx-37, srsx-38, srsx-39, srsx-5, srsx-6, srsx-7, srsx-8, srsx-9, srsy-1, srt-55, srtx-1, sru-26, srv-1,
srv-13, srv-16, srv-2, srv-3, srv-34, srv-4, srv-5, srw-1, srw-100, srw-101, srw-102, srw-103, srw-107, srw-109, srw-111, srw-112, srw-113, srw-115, srw-117, srw-118, srw-119, srw-120, srw-121, srw-122, srw-123,
srw-124, srw-127, srw-129, srw-13, srw-130, srw-133, srw-134, srw-136, srw-137, srw-138, srw-139, srw-14, srw-140, srw-141, srw-142, srw-143, srw-144, srw-145, srw-15, srw-16, srw-17, srw-19, srw-2, srw-20, srw-21,
srw-22, srw-23, srw-24, srw-26, srw-29, srw-3, srw-31, srw-32, srw-33, srw-34, srw-35, srw-36, srw-38, srw-39, srw-4, srw-40, srw-41, srw-42, srw-43, srw-44, srw-48, srw-51, srw-53, srw-54, srw-55,
srw-56, srw-57, srw-59, srw-6, srw-60, srw-61, srw-62, srw-63, srw-66, srw-67, srw-68, srw-69, srw-7, srw-71, srw-73, srw-76, srw-79, srw-8, srw-82, srw-83, srw-84, srw-87, srw-88, srw-89, srw-9,
srw-90, srw-91, srw-94, srw-95, srw-97, srw-98, srw-99, srx-1, srx-12, srx-13, srx-134, srx-16, srx-18, srx-21, srx-24, srx-26, srx-3, srx-33, srx-34, srx-36, srx-38, srx-39, srx-4, srx-42, srx-43,
srx-45, srx-47, srx-48, srx-5, srx-50, srx-51, srx-54, srx-56, srx-58, srx-59, srx-6, srx-60, srx-62, srx-63, srx-64, srx-65, srx-66, srx-67, srx-68, srx-7, srx-73, srx-8, srx-85, srx-86, srx-87,
srx-88, srx-9, srx-90, srx-92, srx-93, srx-96, srxa-10, srxa-14, srxa-15, srxa-16, srxa-18, stim-1, stl-1, stn-1, stn-2, sto-1, sto-2, sto-3, sto-4, sto-5, sto-6, str-114, str-136, str-176, strt-10,
stt-3, subs-4, suex-2, sulp-1, sulp-2, sulp-3, sulp-4, sulp-5, sulp-6, sulp-7, sulp-8, sup-9, svct-1, svh-1, svh-11, svop-1, syx-16, syx-17, syx-18, syx-2, syx-3, syx-4, syx-5, syx-6, syx-7,
T01H3.2, T01H3.3, T02B11.6, T02D1.4, T02E1.7, T02G5.3, T02H6.11, T03F6.6, T04B8.5, T05A1.5, T05C12.9, T05F1.8, T05G5.4, T06C12.9, T06E4.7, T07A5.1, T07D3.4, T07G12.2, T07G12.4, T08B1.1, T09B9.1, T09B9.3, T09B9.5, T09E11.10, T09E11.3,
T09E11.6, T09E11.9, T09E8.4, T09F3.2, T09F5.1, T10C6.6, T10F2.2, T10G3.2, T10G3.4, T11F9.1, T11G6.2, T11G6.3, T11G6.4, T12B3.2, T13B5.9, T14B4.3, T14B4.9, T15D6.1, T15D6.5, T18D3.9, T19A6.1, T19A6.4, T19C3.4, T19D12.10, T19D12.9,
T22C8.1, T22F3.10, T22F3.11, T22F3.7, T22F3.8, T22F7.1, T23B3.2, T23F2.3, T23F2.4, T23F2.5, T24A6.16, T25D10.1, T25E4.2, T25F10.4, T26C12.3, T26C5.3, T26E4.3, T26E4.4, T26H5.8, T27C5.10, T27C5.12, T27E9.2, T27F6.1, T27F6.6, T28A8.2,
T28C12.1, T28C12.2, T28D9.4, T28F2.1, T28F3.9, T28H11.8, taap-1, tag-120, tag-180, tag-321, tag-340, tag-353, tag-89, tat-1, tat-2, tat-3, tat-4, tat-5, tat-6, tax-2, tbc-13, tbh-1, ten-1, timm-23, tkr-1,
tkr-2, tkr-3, tmbi-4, tmc-1, tmc-2, tmed-1, tmed-10, tmed-12, tmed-3, tmed-4, tmem-107, tmem-120, tmem-145, tmem-17, tmem-189, tpra-1, tram-1, trap-2, trap-3, trap-4, trcs-1, trhr-1, tric-1B.1, tric-1B.2, trp-1,
trp-2, trpa-1, trpa-2, trpl-3, trpl-4, tsp-1, tsp-10, tsp-11, tsp-12, tsp-13, tsp-14, tsp-15, tsp-16, tsp-17, tsp-18, tsp-19, tsp-2, tsp-20, tsp-21, tsp-3, tsp-4, tsp-5, tsp-6, tsp-7, tsp-8,
tsp-9, tspo-1, ttm-1, ttm-5, ttyh-1, twk-1, twk-10, twk-11, twk-12, twk-13, twk-14, twk-16, twk-2, twk-21, twk-22, twk-23, twk-24, twk-25, twk-26, twk-28, twk-29, twk-3, twk-30, twk-31, twk-32,
twk-33, twk-34, twk-35, twk-36, twk-37, twk-39, twk-4, twk-40, twk-42, twk-43, twk-44, twk-45, twk-46, twk-47, twk-48, twk-49, twk-5, twk-6, twk-7, twk-8, twk-9, txt-10, txt-9, tyra-2, tyra-3,
ubr-1, ucp-4, ucr-2.1, ucr-2.2, ucr-2.3, ugt-1, ugt-10, ugt-11, ugt-12, ugt-13, ugt-14, ugt-15, ugt-16, ugt-17, ugt-18, ugt-19, ugt-2, ugt-20, ugt-21, ugt-22, ugt-23, ugt-24, ugt-25, ugt-26, ugt-27,
ugt-28, ugt-29, ugt-3, ugt-30, ugt-31, ugt-32, ugt-33, ugt-34, ugt-35, ugt-36, ugt-37, ugt-38, ugt-39, ugt-4, ugt-40, ugt-43, ugt-44, ugt-45, ugt-46, ugt-47, ugt-48, ugt-49, ugt-5, ugt-50, ugt-51,
ugt-52, ugt-53, ugt-54, ugt-55, ugt-56, ugt-57, ugt-58, ugt-6, ugt-60, ugt-61, ugt-62, ugt-63, ugt-64, ugt-65, ugt-66, ugt-67, ugt-7, ugt-8, ugt-9, ugtp-1, unc-1, unc-10, unc-103, unc-2, unc-24,
unc-29, unc-36, unc-38, unc-44, unc-5, unc-58, unc-63, unc-68, unc-77, unc-8, unc-80, vab-9, vamp-7, vamp-8, vang-1, vep-2, vglu-2, vglu-3, vha-15, vha-19, vha-20, vha-7, vnut-1, vpat-1, vpr-1,
vti-1, W01B6.3, W02A2.9, W02B3.4, W02B3.7, W02D3.4, W02D9.2, W02F12.2, W03A5.1, W03C9.6, W03F9.4, W03G11.2, W03G9.10, W04C9.6, W04E12.9, W05H5.1, W06A7.4, W07G4.2, W09D10.5, W09G3.8, W10C4.1, W10C8.6, wht-1, wht-2, wht-3,
wht-4, wht-5, wht-6, wht-7, wht-8, xbx-6, Y105C5B.8, Y110A2AR.1, Y11D7A.3, Y15E3A.4, Y18D10A.23, Y19D10A.11, Y19D10A.4, Y19D10A.5, Y22D7AL.11, Y22D7AL.15, Y25C1A.7, Y32F6A.4, Y32F6B.1, Y32H12A.1, Y37A1A.2, Y37B11A.3, Y37D8A.26, Y37D8A.6, Y37D8A.8,
Y37E11AL.1, Y38C1AB.1, Y38C1AB.5, Y38F2AR.3, Y38H6C.20, Y39A1A.22, Y39B6A.27, Y39B6A.29, Y39D8A.1, Y40B10A.5, Y40C5A.4, Y40H7A.11, Y41C4A.11, Y41D4B.24, Y41E3.8, Y42H9AR.2, Y43C5B.3, Y43D4A.1, Y43F4A.1, Y45G12B.2, Y47C4A.1, Y47G6A.32, Y47G6A.7, Y48E1B.17, Y48G1BL.7,
Y48G8AL.13, Y49F6B.9, Y4C6B.2, Y4C6B.3, Y4C6B.4, Y50E8A.6, Y51A2D.18, Y51B9A.6, Y51H4A.25, Y51H7BR.7, Y51H7C.41, Y52E8A.6, Y53F4B.12, Y53F4B.14, Y54F10AL.1, Y54G2A.18, Y54G2A.38, Y54G2A.77, Y55F3BL.6, Y55H10A.2, Y56A3A.2, Y56A3A.22, Y57A10C.8, Y57G11C.22, Y57G11C.23,
Y57G11C.46, Y58A7A.1, Y59A8B.21, Y59A8B.8, Y59E9AL.4, Y59H11AR.4, Y60A3A.19, Y62H9A.10, Y64G10A.7, Y66D12A.13, Y66D12A.21, Y66D12A.24, Y67A10A.7, Y67D8C.22, Y70G10A.3, Y71A12C.2, Y71G10AR.4, Y71G12B.23, Y71H2AM.14, Y73E7A.3, Y73E7A.6, Y74C10AL.2, Y77E11A.16, Y82E9BR.3, Y87G2A.13,
Y87G2A.16, Y87G2A.18, Y87G2A.19, Y92H12BL.1, Y92H12BR.3, Y97E10AL.1, Y9C12A.1, ykt-6, ymel-1, yop-1, ZC13.1, ZC196.9, ZC250.2, ZC266.1, ZC328.3, ZC506.1, ZC8.6, zipt-1, zipt-11, zipt-13, zipt-15, zipt-16, zipt-17, zipt-2.1, zipt-2.2,
zipt-2.3, zipt-2.4, zipt-3, zipt-7.2, zipt-9, ZK1025.2, ZK1025.8, ZK1053.6, ZK1098.9, ZK1225.2, ZK1251.3, ZK1307.7, ZK1320.5, ZK1321.1, ZK177.2, ZK185.2, ZK418.6, ZK418.7, ZK470.1, ZK512.1, ZK563.2, ZK6.6, ZK6.8, ZK632.10, ZK669.5,
ZK721.4, ZK757.1, ZK792.7, ZK813.5, ZK867.2, ZK892.3, zzz-1

Genes annotated directly: is active in, IBA (126):
- mtm-1 (Phosphatidylinositol-3,5-bisphosphate 3-phosphatase mtm-1)
- oac-56 (Acyltransferase)
- oac-4 (Acyl_transf_3 domain-containing protein)
- F07F6.7 (Apolipoprotein L, 1)
- lron-3 (LRRCT domain-containing protein)
- dhcr-24 (Delta(24)-sterol reductase;Delta(24)-sterol reductase homolog dhcr-24)
- acs-18 (Long-chain-fatty-acid--CoA ligase)
- oac-40 (Acyltransferase)
- Y54E2A.10 (uncharacterized protein)
- tag-131 (Neuferricin homolog)
- T25G12.13 (Rhodanese domain-containing protein)
- mboa-6 (Lysophospholipid acyltransferase 5)
- T13C5.6 (Phosphatidic acid phosphatase type 2/haloperoxidase domain-containing protein)
- B0464.6 (uncharacterized protein)
- bbs-9 (Protein pthb1 homolog)
- vps-51 (Vacuolar protein sorting-associated protein 51 homolog)
- oac-48 (Acyl_transf_3 domain-containing protein)
- obr-4 (Oxysterol-binding protein)
- R144.11 (DUF5683 domain-containing protein)
- Y12A6A.1 (TPM domain-containing protein)
- bbs-2 (BBSome complex member bbs-2)
- hum-2 (Dilute domain-containing protein;Myosin motor domain-containing protein)
- vab-10 (Calponin-homology (CH) domain-containing protein;GAR domain-containing protein;Microtubule-actin cross-linking factor 1;Nesprin-1;Spectrin beta chain)
- oac-51 (Acyl_transf_3 domain-containing protein;SGNH domain-containing protein)
- F01D5.6 (TPM domain-containing protein)
- oac-25 (Acyl_transf_3 domain-containing protein)
- oac-58 (Acyl_transf_3 domain-containing protein;Acyltransferase 3 domain-containing protein)
- oac-45 (Acyl_transf_3 domain-containing protein)
- F07F6.8 (Apolipoprotein L3-like)
- ZK970.8 (Mss4 protein)
- oac-42 (Acyl_transf_3 domain-containing protein;Acyltransferase 3 domain-containing protein)
- oac-17 (Acyl_transf_3 domain-containing protein)
- F25E2.2 (Abnormal cell migration protein 18-like fibronectin type I domain-containing protein)
- oac-2 (Acyltransferase)
- gopc-1 (Golgi-associated PDZ and coiled-coil motif-containing protein)
- oac-26 (Acyl_transf_3 domain-containing protein)
- oac-57 (Acyl_transf_3 domain-containing protein)
- slc-17.1 (Sialin)
- F35A5.8 (BAR domain-containing protein;SH3 domain-containing GRB2-like protein B1)
- oac-49 (Acyl_transf_3 domain-containing protein)
- oac-12 (Acyl_transf_3 domain-containing protein)
- oac-41 (Acyltransferase)
- oac-43 (Acyl_transf_3 domain-containing protein)
- oac-30 (Acyltransferase)
- F21C10.9 (N-acetyltransferase domain-containing protein)
- C47G2.4 (G-protein coupled receptor-associated protein LMBRD2)
- acs-15 (long-chain-fatty-acid--CoA ligase)
- ntp-1 (Nucleoside-triphosphatase ntp-1)
- oac-52 (Acyl_transf_3 domain-containing protein)
- acs-3 (Long-chain-fatty-acid--CoA ligase)
- oac-13 (Acyl_transf_3 domain-containing protein)
- K08E4.2 (Glycolipid transfer protein domain-containing protein)
- mig-23 (Nucleoside-diphosphatase mig-23)
- oac-59 (Acyl_transf_3 domain-containing protein)
- srv-19 (Serpentine receptor class gamma)
- F58B4.2 (Cytochrome b5 heme-binding domain-containing protein)
- oac-23 (Acyl_transf_3 domain-containing protein)
- hum-6 (Unconventional myosin heavy chain 6)
- oac-11 (Acyl_transf_3 domain-containing protein)
- acs-5 (Long-chain-fatty-acid--CoA ligase)
- oac-38 (Acyl_transf_3 domain-containing protein)
- hum-4 (Myosin motor domain-containing protein)
- oac-1 (Acyltransferase)
- mtm-10 (Myotubularin phosphatase domain-containing protein)
- C03B1.7 (uncharacterized protein)
- oac-36 (Acyl_transf_3 domain-containing protein)
- C33E10.10 (DeHydrogenases, Short chain)
- mtm-5 (Myotubularin-related protein 5)
- F33E11.3 (Protein phosphatase 1 regulatory subunit 21 N-terminal domain-containing protein)
- hsp-3 (Heat shock 70 kDa protein C)
- alh-4 (Aldehyde dehydrogenase)
- oac-16 (Acyl_transf_3 domain-containing protein)
- oac-24 (Acyltransferase)
- rab-10 (Ras-related protein Rab-10)
- tag-296 (Glycolipid transfer protein domain-containing protein)
- drp-1 (Dynamin-1-like protein drp-1)
- sgt-1 (SGTA homodimerization domain-containing protein)
- bag-1 (BAG family molecular chaperone regulator 1)
- oac-8 (Acyl_transf_3 domain-containing protein)
- oac-27 (Acyltransferase)
- iglr-3 (Ig-like domain-containing protein)
- osm-12 (BBSome complex member bbs-7)
- ZK563.7 (Apyrase)
- egl-3 (Neuroendocrine convertase 2)
- ipla-6 (PNPLA domain-containing protein)
- oac-22 (Acyl_transf_3 domain-containing protein)
- Y7A5A.1 (Delta(24)-sterol reductase)
- oac-19 (Acyl_transf_3 domain-containing protein)
- obr-3 (PH domain-containing protein)
- oac-44 (Acyl_transf_3 domain-containing protein)
- Y38C1AA.1 (Phospholipid/glycerol acyltransferase domain-containing protein)
- oac-34 (Acyl_transf_3 domain-containing protein)
- molo-1 (MOLO1 domain-containing protein)
- oac-15 (Acyltransferase)
- oac-28 (Acyl_transf_3 domain-containing protein)
- lyst-1 (BEACH domain-containing protein)
- unc-26 (Synaptojanin)
- vha-9 (putative V-type proton ATPase subunit F)
- hsp-4 (Endoplasmic reticulum chaperone BiP homolog;Heat shock 70 kDa protein D)
- F15B9.10 (TPM domain-containing protein)
- ocrl-1 (Rho-GAP domain-containing protein)
- cytb-5.1 (Cytochrome b5)
- C09B8.3
- oac-21 (Acyl_transf_3 domain-containing protein)
- acs-13 (Long-chain-fatty-acid--CoA ligase)
- dhs-30 (Rhodanese domain-containing protein)
- F23B12.4 (Reelin domain-containing protein;ShKT domain-containing protein)
- eas-1 (putative Golgi transport protein 1)
- alh-5 (Aldehyde dehydrogenase)
- inpp-4B (PH domain-containing protein)
- srv-17 (Serpentine receptor class gamma)
- R02D5.3 (Ground-like domain-containing protein)
- R144.12 (uncharacterized protein)
- Y82E9BR.14 (Glycolipid transfer protein domain-containing protein)
- vps-39 (CNH domain-containing protein;Vacuolar protein sorting-associated protein 39 homolog)
- oac-35 (Acyl_transf_3 domain-containing protein)
- hum-10 (Myosin motor domain-containing protein)
- oac-37 (Acyltransferase)
- Y73F8A.5 (uncharacterized protein)
- dgk-2 (DAGKc domain-containing protein;Diacylglycerol kinase)
- vps-34 (Phosphatidylinositol 3-kinase catalytic subunit type 3)
- Y46E12BL.2 (Ribosomal RNA-processing protein 12-like conserved domain-containing protein)
- inpp-5K (Inositol polyphosphate 5-phosphatase)
- oac-10 (Acyltransferase)
- pifk-1B (Phosphatidylinositol 4-kinase beta)
- oac-29 (Acyl_transf_3 domain-containing protein)

Genes annotated directly: is active in, IBA | located in, IEA (200):
algn-7, C03B1.13, C04C3.6, C05D12.1, C05G5.1, C05G5.5, C06B8.7, C09D4.1, C13B4.1, C13C4.6, C15H9.5, C29H12.2, C35A11.4, C36B7.6, C42C1.8, C50H11.13, C52B9.4, C54E10.3, catp-5, catp-6, catp-7, cdf-1, cgt-1, cgt-2, cgt-3,
che-14, chtl-1, cima-1, CYTB, cytb-5.2, dgk-1, doxa-1, epg-3, ergi-2, exp-2, F11D5.5, F11D5.7, F13B12.2, F38B7.3, F41C6.7, F48E3.2, F53H8.3, F54E4.2, F56C9.3, fat-4, fdgt-1, fdgt-2, frpr-11, frpr-12, frpr-13,
frpr-16, frpr-18, frpr-3, frpr-4, frpr-6, gei-18, gldi-7, haf-1, haf-2, haf-3, haf-6, haf-7, haf-8, hrg-13, hrg-14, K07G5.5, K08F9.1, K08H10.6, K09C4.1, K09C4.4, K09C4.5, kqt-1, kqt-2, kqt-3, kvs-1,
kvs-2, kvs-3, kvs-4, kvs-5, lov-1, M01F1.4, M176.4, mans-3, mans-4, mboa-3, mboa-4, mboa-7, mfsd-6, mom-1, mrp-5, ncx-10, ncx-3, ncx-6, ncx-7, ncx-8, ncx-9, nipa-1, npr-45, ntr-1, ntr-2,
nuo-5, ops-1, orai-1, PDB1.1, pgp-1, pgp-10, pgp-11, pgp-12, pgp-13, pgp-14, pgp-2, pgp-3, pgp-4, pgp-5, pgp-6, pgp-7, pgp-8, pgp-9, praf-3, ptd-2, R02F11.3, R09B5.11, R11H6.2, R166.2, sca-1,
scav-1, scav-2, scav-3, scav-4, scav-5, scav-6, sec-61.B, sel-2, shl-1, slc-17.2, slc-17.3, slc-17.4, slc-17.5, slc-17.6, slc-17.7, slc-17.8, slc-17.9, slc-46A, slcf-2, slcr-46.1, slcr-46.2, slcr-46.3, spin-1, spin-2, spin-3,
spin-4, srv-21, srv-22, srv-24, srv-25, srv-26, srv-27, srv-28, srv-29, srv-30, srv-31, srv-32, suco-1, swt-1, swt-2, swt-3, swt-4, swt-5, swt-6, swt-7, T09B4.2, T13H5.8, T25D3.4, tag-123, tmem-131,
tmem-132, tmem-184, tmem-39, tmyb-1, trp-4, unc-57, vem-1, vha-4, Y106G6H.8, Y37A1A.3, Y39B6A.41, Y39E4B.5, Y41D4A.4, Y43D4A.4, Y51F10.4, Y57E12AL.1, Y61A9LA.1, Y71F9AL.10, Y71G12B.25, ZK1067.4, ZK185.5, ZK829.9, ZK858.5, ZK858.6, ZK863.1

Genes annotated directly: located in, ISS; IEA (11):
- R06F6.8 (Guanine nucleotide exchange factor subunit R06F6.8)
- dnc-2 (putative dynactin subunit 2)
- cnk-1 (Connector enhancer of kinase suppressor of ras)
- F55H2.5 (Putative transmembrane ascorbate-dependent reductase CYB561 homolog)
- mtm-3 (Phosphatidylinositol-3,5-bisphosphate 3-phosphatase MTMR3)
- daf-2 (Insulin-like receptor subunit beta;Protein kinase domain-containing protein;receptor protein-tyrosine kinase)
- mob-4 (MOB-like protein phocein)
- ncs-1 (Neuronal calcium sensor 1)
- Y55D5A.3 (N-acylethanolamine-hydrolyzing acid amidase subunit beta)
- tmem-258 (Dolichyl-diphosphooligosaccharide--protein glycosyltransferase subunit TMEM258)
- rps-8 (Small ribosomal subunit protein eS8)

Complexes and other annotated entities (1):
- LIN-10-LIN-2-LIN-7 complex: located in, NAS PMID:9753323

GO term: membrane
A lipid bilayer along with all the proteins and protein complexes embedded in it and attached to it.
Identifier: GO:0016020
Parent terms: is a cellular anatomical structure
Child terms with annotated genes: plasma membrane (1923); clathrin-coated pit (11); outer membrane (53); extrinsic component of membrane (52); organelle membrane (1287); phagophore assembly site membrane (13); nuclear outer membrane-endoplasmic reticulum membrane network (379); coated membrane (36); side of membrane (94); plasma membrane region (461); membrane protein complex (483); membrane microdomain (47)
